GO term: regulation of calcium ion transmembrane transport via high voltage-gated calcium channel
Species: Gallus gallus
Database: Gene Ontology annotations
Description: Any process that modulates the frequency, rate or extent of generation of calcium ion transmembrane transport via high voltage-gated calcium channel.
Identifier: GO:1902514
Parent terms: is a regulation of calcium ion transmembrane transport
Regulates: regulates calcium ion transmembrane transport via high voltage-gated calcium channel
Child terms with annotated genes: negative regulation of calcium ion transmembrane transport via high voltage-gated calcium channel (1)
Aspect: biological process
Evidence codes: IBA biological aspect of ancestor; IEA electronic annotation

Genes annotated directly (2):
- CACNA2D1 (calcium voltage-gated channel auxiliary subunit alpha2delta 1): involved in, IEA
- CACNG1 (calcium voltage-gated channel auxiliary subunit gamma 1): involved in, IBA

Further genes annotated to more specific terms (1):
- SESTD1 (SEC14 and spectrin domain containing 1)
